# grk4

Organism: Homo sapiens
Source: Harmonizome dataset GeneRIF Biological Term Annotations
Set type: biological term
Association: gene-biological term associations from literature-supported statements describing functions of genes
Measurement: association by literature curation

G protein-coupled receptor kinase 4. This gene encodes a member of the guanine nucleotide-binding protein (G protein)-coupled receptor kinase subfamily of the Ser/Thr protein kinase family. The protein phosphorylates the activated forms of G protein-coupled receptors thus initiating its deactivation. This gene has been linked to both genetic and acquired hypertension. Several transcript variants encoding different isoforms have been found for this gene. [provided by RefSeq, Nov 2013] (NCBI Entrez Gene Database, 2868)

Genes (6):
- AGTR1 (angiotensin II receptor type 1)
- DRD1 (dopamine receptor D1)
- DRD3 (dopamine receptor D3)
- GRK4 (G protein-coupled receptor kinase 4)
- MYC (MYC proto-oncogene, bHLH transcription factor)
- SNX5 (sorting nexin 5)
